Gene list: palatal shelf hypoplasia
Species: Mus musculus (genes given as human orthologs)
Database: Harmonizome dataset MPO Gene-Phenotype Associations
Description: reduced size of the palatal projections from the inner part of the maxillary processes that fuse to form the secondary palate, often due to reduced cell number (Mammalian Phenotype Ontology, MP_0009883)
Link: http://www.informatics.jax.org/searches/Phat.cgi?id=MP:0009883
Set type: phenotype
Association: gene-phenotype associations from phenotyping studies of knockout mice
Measurement: association by various assays depending on phenotype

Genes (10):
- BMP7 (bone morphogenetic protein 7)
- HAND2 (heart and neural crest derivatives expressed 2)
- INPP5E (inositol polyphosphate-5-phosphatase E)
- MSX1 (msh homeobox 1)
- PBX1 (PBX homeobox 1)
- PDGFC (platelet derived growth factor C)
- PTCH1 (patched 1)
- SIM2 (SIM bHLH transcription factor 2)
- TBX2 (T-box transcription factor 2)
- TMEM107 (transmembrane protein 107)
